microRNA set: HPRT1
Species: Homo sapiens
Database: miEAA, NPInter precursor

microRNAs (1):
hsa-mir-30c-1
